cholangitis
Homo sapiens, Rat Genome Database disease ontology annotations

A bile duct disease that is an inflammation of the bile duct.

Identifier: DOID:9446
Synonyms: cholangitides
Parent terms: is a bile duct disease
Child terms with annotated genes: sclerosing cholangitis (19); chronic cholangitis (1)
Evidence codes: EXP inferred from experiment; IAGP association of genotype and phenotype; IEP expression pattern; ISO sequence orthology

Genes annotated directly (15):
- TGFB2 (transforming growth factor beta 2): EXP from CTD PMID:25055964
- VDR (vitamin D receptor): IEP PMID:28146070
- TLR2 (toll like receptor 2): disease progression, ISO PMID:30340822
- CCL2 (C-C motif chemokine ligand 2): treatment, ISO PMID:17102917
- TIMP1 (TIMP metallopeptidase inhibitor 1): EXP from CTD PMID:25055964
- MUC3A (mucin 3A, cell surface associated): ISO PMID:19032457
- KRT19 (keratin 19): EXP from CTD PMID:25055964
- NRAS (NRAS proto-oncogene, GTPase): IEP PMID:30690835
- COL1A1 (collagen type I alpha 1 chain): EXP from CTD PMID:25055964
- PKHD1 (PKHD1 ciliary IPT domain containing fibrocystin/polyductin): ISO PMID:29158418
- CXCL2 (C-X-C motif chemokine ligand 2): treatment, ISO PMID:17102917
- ABCB4 (ATP binding cassette subfamily B member 4): EXP from CTD PMID:8698195; IAGP from ClinVar PMID:25741868
- MUC17 (mucin 17, cell surface associated): ISO PMID:19032457
- ITGB6 (integrin subunit beta 6): EXP from CTD PMID:25055964
- EGR1 (early growth response 1): EXP from CTD PMID:25055964

Further genes annotated to more specific terms (17):
- BCL2L11 (BCL2 like 11)
- CFTR (CF transmembrane conductance regulator)
- CLDN1 (claudin 1)
- DCDC2 (doublecortin domain containing 2)
- DNASE1 (deoxyribonuclease 1)
- DOCK8 (dedicator of cytokinesis 8)
- GNRHR (gonadotropin releasing hormone receptor)
- HIF1A (hypoxia inducible factor 1 subunit alpha)
- HLA-DQB1 (major histocompatibility complex, class II, DQ beta 1)
- KRT18 (keratin 18)
- MIR155 (microRNA 155)
- MIR200B (microRNA 200b)
- MST1 (macrophage stimulating 1)
- NOS2 (nitric oxide synthase 2)
- TNF (tumor necrosis factor)
- UBASH3A (ubiquitin associated and SH3 domain containing A)
- VEGFA (vascular endothelial growth factor A)
